# FACT complex (GO:0035101)

Organism: Homo sapiens
Source: miEAA, GO Annotations indirect mature

microRNAs (76):
- hsa-miR-3116
- hsa-miR-4747-5p
- hsa-miR-647
- hsa-miR-16-5p
- hsa-miR-6500-5p
- hsa-miR-133a-3p
- hsa-miR-30d-3p
- hsa-miR-23b-3p
- hsa-miR-208b-3p
- hsa-miR-338-5p
- hsa-miR-6894-5p
- hsa-miR-766-5p
- hsa-let-7b-5p
- hsa-miR-500b-5p
- hsa-miR-1178-5p
- hsa-miR-499a-5p
- hsa-miR-3135b
- hsa-miR-30e-3p
- hsa-miR-3127-5p
- hsa-miR-4430
- hsa-miR-6854-5p
- hsa-miR-3652
- hsa-miR-6874-5p
- hsa-miR-4424
- hsa-miR-6077
- hsa-miR-6128
- hsa-miR-339-5p
- hsa-miR-195-5p
- hsa-miR-25-3p
- hsa-miR-497-5p
- hsa-miR-6842-3p
- hsa-miR-6763-3p
- hsa-miR-3934-3p
- hsa-miR-362-5p
- hsa-miR-376a-2-5p
- hsa-miR-6838-5p
- hsa-miR-208a-3p
- hsa-miR-6892-5p
- hsa-miR-1253
- hsa-miR-877-3p
- hsa-miR-450a-1-3p
- hsa-miR-5787
- hsa-miR-193b-3p
- hsa-miR-509-3p
- hsa-miR-361-5p
- hsa-miR-211-5p
- hsa-miR-15a-5p
- hsa-miR-3200-3p
- hsa-miR-4505
- hsa-miR-765
- hsa-miR-3189-3p
- hsa-miR-133b
- hsa-miR-15b-5p
- hsa-miR-186-5p
- hsa-miR-296-3p
- hsa-miR-5196-5p
- hsa-miR-18a-3p
- hsa-miR-3670
- hsa-miR-212-5p
- hsa-miR-30a-3p
- hsa-miR-92b-3p
- hsa-miR-2861
- hsa-miR-218-5p
- hsa-miR-542-3p
- hsa-miR-6798-5p
- hsa-miR-23a-3p
- hsa-miR-424-5p
- hsa-miR-1301-3p
- hsa-miR-4633-3p
- hsa-miR-484
- hsa-miR-6828-5p
- hsa-let-7c-5p
- hsa-miR-922
- hsa-miR-20a-5p
- hsa-miR-615-3p
- hsa-miR-494-3p
